microRNA set: NONMMUG032760
Species: Mus musculus
Database: miEAA, NPInter mature

microRNAs (3):
- mmu-miR-361-5p
- mmu-miR-488-3p
- mmu-miR-7a-5p
